Organism: Homo sapiens
Source: Harmonizome dataset TISSUES Curated Tissue Protein Expression Evidence Scores
Set type: tissue
Association: protein-tissue associations by integrating evidence from manual literature curation
Measurement: association by literature curation

Genes (2166):
A1BG, A2M, AAK1, AASDHPPT, ABCA13, ABCA6, ABCA7, ABCB10, ABCB9, ABCC10, ABHD17A, ABHD17AP1, ABI1, ABI3, ACAD11, ACAD9, ACAN, ACE, ACE2, ACIN1, ACOT2, ACOT8, ACP5, ACSL1, ACSM6,
ACTB, ACTC1, ACTG1, ACTL8, ACTN4, ACTR3, ADA, ADA2, ADAM19, ADAM28, ADAM8, ADAMDEC1, ADAMTS13, ADAMTS17, ADAMTSL4, ADAT2, ADCY4, ADGRA2, ADGRE1, ADGRF5, ADGRG5, ADGRG6, ADGRL4, ADH5, ADORA2A,
ADPGK, ADPRH, ADPRM, ADRA1A, AFAP1L1, AFF3, AFM, AGAP2, AGPAT4, AGT, AGTPBP1, AGTR1, AHCTF1, AHNAK, AHSG, AICDA, AIF1, AIM2, AIP, AIRE, AKAP5, AKAP8L, AKIP1, AKIRIN1, AKNA,
AKR1B1, ALCAM, ALDH16A1, ALDH5A1, ALDH6A1, ALDH9A1, ALG9, ALKBH3, ALKBH5, ALKBH7, ALLC, ALMS1, ALOX12B, ALPK1, ALPL, ALYREF, AMBP, AMER1, AMMECR1, AMOTL1, AMZ2, ANGPTL3, ANGPTL4, ANGPTL6, ANK1,
ANKRD27, ANKRD46, ANO9, ANP32A, ANP32E, ANPEP, ANTXR2, ANXA11, ANXA6, ANXA9, AOC3, AP1M1, AP1S2, AP2B1, AP4M1, AP4S1, APAF1, APBB1IP, APC, APCDD1, APCS, APIP, APMAP, APOA2, APOB,
APOBEC3D, APOBEC3F, APOBEC3G, APOC3, APOC4, APOD, APOF, APOH, APOL1, APOL6, APOM, APP, ARFGAP1, ARGLU1, ARHGAP1, ARHGAP19, ARHGAP24, ARHGAP30, ARHGAP45, ARHGAP9, ARHGDIA, ARHGDIB, ARHGEF1, ARHGEF39, ARHGEF40,
ARHGEF5, ARL11, ARL5A, ARL6IP5, ARL8B, ARMC1, ARSA, ASAH1, ASCC2, ASCC3, ASGR2, ATAD2, ATAD3B, ATF2, ATF6B, ATG10, ATG16L2, ATG2A, ATG2B, ATP13A1, ATP2A1, ATP5F1A, ATP5F1B, ATP5MF, ATP5MG,
ATP5PD, ATP6V1H, ATR, ATRN, ATXN7, AURKB, AXIN1, AXIN2, AZGP1, B2M, B3GNT1, B3GNT7, BABAM1, BAG1, BAG6, BAGE3, BAK1, BANK1, BAP1, BARD1, BAX, BBS12, BBS9, BCAM, BCAP31,
BCHE, BCL10, BCL11B, BCL2A1, BCL2L11, BCLAF1, BCORL1, BEND5, BEX2, BIK, BIN1, BIN2, BIRC2, BLK, BLM, BLNK, BLOC1S5, BLOC1S6, BMF, BMI1, BMP5, BNIP3, BOC, BPIFB6, BPNT1,
BRAT1, BRD2, BRD7, BRD8, BST1, BTAF1, BTD, BTG1, BTN3A2, BTRC, BUB3, BUD31, C10orf105, C12orf57, C16orf54, C1orf159, C1QA, C1R, C1RL, C1S, C2, C2CD3, C3, C3orf38, C3orf52,
C4A, C4B, C4BPA, C4BPB, C5, C6, C7, C8A, C8B, C9, C9orf78, CA1, CA11, CACFD1, CACNA2D1, CALCOCO1, CALCOCO2, CALM1, CALM2, CALM3, CAMK2N2, CAMK4, CANX, CAP1, CAPN2,
CAPNS1, CAPZA1, CARD16, CARF, CARMIL3, CASP10, CASP2, CASP3, CASP4, CASP5, CASP6, CASP7, CASP8, CASP8AP2, CASP9, CAVIN2, CCAR1, CCDC106, CCDC3, CCDC86, CCDC88B, CCHCR1, CCL14, CCL15, CCL18,
CCL19, CCL21, CCL22, CCL25, CCL27, CCL3, CCL3L1, CCL4, CCL4L1, CCM2, CCNA1, CCND3, CCNE2, CCNF, CCNG1, CCNG2, CCNI, CCNK, CCNL2, CCNO, CCNQ, CCNT1, CCNY, CCP110, CCR2,
CCR4, CCR8, CCRL2, CCT2, CCT3, CCT4, CCT6A, CCT8, CD109, CD14, CD163, CD163L1, CD164, CD180, CD19, CD1A, CD1E, CD2, CD22, CD226, CD244, CD27, CD28, CD2BP2, CD300A,
CD38, CD3E, CD4, CD40, CD44, CD47, CD48, CD5, CD52, CD53, CD59, CD5L, CD68, CD70, CD72, CD74, CD79A, CD79B, CD80, CD82, CD83, CD8B, CD96, CD99, CD99L2,
CDC20, CDC50A, CDCA4, CDCA7, CDH13, CDH16, CDH5, CDH6, CDHR5, CDIP1, CDIPT, CDK5RAP2, CDK7, CDKN2D, CDNF, CDX2, CEACAM1, CEACAM8, CEBPG, CELF6, CEP131, CEP135, CEP164, CEP192, CEP290,
CEP350, CEP41, CEP43, CEP57, CEP63, CEP68, CEP70, CEP72, CEP76, CEP78, CETP, CFAP298, CFAP95, CFB, CFD, CFH, CFHR1, CFI, CFL1, CFLAR, CFP, CGAS, CHAF1B, CHAT, CHD2,
CHD3, CHD8, CHEK1, CHEK2, CHIT1, CHKB, CHL1, CHMP4A, CHRNA1, CHRNA10, CHRNA3, CHST15, CHST4, CHST7, CHTF18, CHTOP, CHUK, CISD1, CISD2, CIZ1, CKAP2L, CKAP4, CLASP2, CLDN19, CLEC12A,
CLEC17A, CLEC2A, CLEC2D, CLEC3B, CLEC6A, CLEC7A, CLECL1, CLIC1, CLU, CMC2, CMC4, CMTM4, CMTM8, CNDP1, CNDP2, CNGA1, CNNM2, CNOT12, CNPY3, CNR2, CNST, CNTN1, CNTN2, CNTN3, CNTN4,
COA3, COG4, COIL, COL16A1, COL1A1, COL6A3, COL6A6, COL8A2, COLQ, COP1, COPB1, COPS7A, COPZ2, CORO1A, CORO7, COX4I1, COX6B1, CP, CPAP, CPB2, CPEB4, CPLX3, CPN2, CPNE9, CPQ,
CPSF2, CPSF6, CPTP, CR2, CRACR2B, CRKL, CRLF2, CRLF3, CRNKL1, CROCC, CRTC3, CRYAA, CRYBG3, CRYGS, CRYZL1, CSE1L, CSF1, CSF1R, CSNK1D, CSPG4, CSRNP3, CTBP1, CTBP2, CTLA4, CTNS,
CTR9, CTSC, CTSD, CTSK, CTSL, CTSV, CUL9, CUX1, CWC27, CXCL12, CXCL16, CXCL2, CXCL3, CXCL6, CXCR3, CXCR4, CXCR5, CYB5R5, CYFIP1, CYP2U1, CYP7B1, CYREN, CYSLTR1, CYYR1, DAAM1,
DAD1, DAPP1, DAXX, DAZAP2, DBH, DCAF6, DCAF7, DCST2, DDIT4L, DDR2, DDX43, DDX52, DEDD, DEF6, DEFA1, DEFA1B, DEFA3, DEFB1, DEFB103A, DEFB103B, DEFB106A, DEFB106B, DEFB118, DEFB119, DEFB125,
DEFB127, DENND1A, DENND1C, DENND2B, DENND4C, DENND6A, DERL2, DGAT2, DGCR6, DGCR6L, DGKA, DGLUCY, DGUOK, DHX35, DHX38, DHX40, DIP2A, DIS3, DLG3, DLGAP5, DMAC1, DMC1, DMTN, DNAAF5, DNAH1,
DNAH6, DNAJB11, DNAJC17, DNAJC19, DNAJC5, DNALI1, DNASE1L2, DNASE1L3, DNHD1, DNTT, DNTTIP1, DNTTIP2, DOCK2, DOCK6, DOCK7, DOCK8, DOK3, DOK4, DOLK, DOT1L, DPEP2, DPP4, DPP9, DRAP1, DRD5,
DRG2, DRP2, DSC2, DSG2, DSTYK, DUSP2, DUSP22, DUT, DYSF, E2F3, E2F5, E2F8, EAF2, EBI3, ECM1, ECPAS, EDC4, EDEM1, EDRF1, EED, EEF1A1, EEF1AKMT2, EEF1D, EEF1G, EFCAB11,
EFHD1, EFNA4, EGFLAM, EGR3, EHBP1L1, EHMT1, EHMT2, EIF2B3, EIF3A, EIF3K, EIF3M, EIF4A3, EIF5A, EIF5B, ELMOD3, EMC3, EME2, EMP2, EMP3, ENAH, ENO1, ENPEP, ENSA, ENTPD5, ENTREP1,
ENY2, EOGT, EPB41L2, EPCAM, EPHX2, EPN1, ERAP2, ERBIN, ERG, ERLIN1, ERLIN2, ESAM, ESCO2, ESF1, ESYT1, ESYT2, ETV7, EVL, EXOC2, EXOC3, EXOC3L1, EXOG, EXOSC10, EXOSC5, EXOSC9,
F11, F12, F13A1, F13B, F2, F2RL2, F2RL3, F5, F8, FAAP100, FAF2, FAHD2A, FAM110B, FAM13A, FAM156A, FAM162A, FAM24B, FANCA, FANCC, FANCD2, FANCI, FAP, FARSA, FAS, FASN,
FASTK, FAT1, FAT2, FAT4, FBF1, FBP1, FBXL12, FBXO3, FBXO44, FBXO8, FCAMR, FCER2, FCGBP, FCGR2B, FCGR2C, FCHO1, FCMR, FCN2, FCN3, FCRL1, FCRL2, FCRL3, FCRL4, FCRL5, FCRL6,
FCRLA, FCRLB, FCSK, FDCSP, FERMT3, FETUB, FGA, FGB, FGD2, FGD5, FGFBP2, FGFR1, FGG, FGL2, FHOD1, FIS1, FIZ1, FKBP11, FKBP3, FKBP4, FKBP5, FLCN, FLI1, FLNA, FLT3,
FLT3LG, FLT4, FLVCR1, FMNL1, FN1, FNBP1, FNDC1, FOLR1, FOXK2, FOXM1, FOXN1, FPGS, FREM2, FRK, FRMD1, FRZB, FSTL1, FUCA1, FUCA2, FUNDC2, FXR1, FXYD6, FYB1, FYCO1, FYN,
FYRD1, FYTTD1, FZD5, G3BP1, G3BP2, GAA, GAB3, GABARAPL1, GALNT10, GALT, GANC, GAPT, GAREM2, GAS6, GATA3, GBE1, GBP2, GBP4, GBP5, GCN1, GCSAM, GDE1, GDPD2, GEMIN5, GET4,
GFPT2, GGPS1, GGT7, GIMAP1, GIMAP4, GIMAP5, GIMAP8, GINS2, GINS4, GIT2, GJA4, GLA, GLG1, GLIPR1L2, GLMP, GLRX, GLRX3, GLRX5, GMPR2, GNA13, GNA14, GNB1, GNG2, GNGT2, GNL1,
GNLY, GOLM1, GOLT1B, GP1BB, GPA33, GPBAR1, GPI, GPLD1, GPN1, GPN3, GPR107, GPR132, GPR137B, GPR18, GPR183, GPRASP2, GPSM1, GPSM2, GPSM3, GPX3, GRAP2, GRB2, GRIP2, GRM3, GSAP,
GSTK1, GSTM4, GSTT1, GTF2H2, GTF2H4, GTF2IRD1, GTF3C5, GTPBP8, GUSB, GUSBP1, GXYLT1, GYPC, GZMA, GZMB, GZMK, GZMM, H1-2, H1-3, H1-4, H1-5, H2AC11, H2AC13, H2AC15, H2AC16, H2AC17,
H2AC20, H2BC10, H2BC21, H2BC4, H2BC6, H2BC7, H2BC8, H3C1, H3C10, H3C11, H3C12, H3C13, H3C14, H3C15, H3C2, H3C3, H3C4, H3C6, H3C7, H3C8, H4C1, H4C11, H4C12, H4C13, H4C14,
H4C15, H4C16, H4C2, H4C3, H4C4, H4C5, H4C6, H4C8, H4C9, HABP2, HACD3, HAL, HAPLN3, HAS1, HAUS2, HAUS4, HBA1, HBA2, HBB, HBEGF, HBZ, HCAR1, HCK, HCLS1, HDAC1,
HDAC3, HDAC7, HDGF, HDGFL3, HEG1, HELB, HELQ, HERC6, HGD, HGFAC, HIRIP3, HLA-DMB, HLA-DOB, HLA-DPA1, HLA-DPB1, HLA-DQA1, HLA-DQB1, HLA-DQB3, HLA-DRA, HLA-DRB1, HLA-DRB5, HLX, HMCES, HMCN2, HMGA1,
HMGN1, HMGN2, HMMR, HNRNPA1, HNRNPC, HNRNPD, HNRNPF, HNRNPLL, HNRNPU, HOPX, HP, HP1BP3, HPN, HPX, HRG, HS3ST3A1, HSD17B11, HSD17B12, HSD17B4, HSH2D, HSP90AA1, HSPA4, HSPA9, HSPBP1, HSPD1,
HSPE1, HSPG2, HUS1, HYAL1, HYOU1, IBTK, ICAM1, ICAM2, ICAM3, ICMT, ICOS, ICOSLG, IDS, IFFO2, IFI16, IFIH1, IFIT5, IFNA17, IFNA21, IFNA5, IFNAR2, IFNLR1, IFT74, IFT80, IFT81,
IGBP1, IGF2R, IGFALS, IGFBP3, IGFBP5, IGHA2, IGHG3, IGHM, IGKV5-2, IGLL1, IHH, IKBKB, IKZF1, IKZF3, IL10, IL10RA, IL12RB2, IL13, IL13RA1, IL17A, IL17RA, IL17RC, IL18BP, IL18R1, IL1B,
IL1R1, IL1R2, IL1RN, IL21R, IL23A, IL23R, IL2RG, IL33R, IL37, IL38, IL4I1, IL4R, IL6ST, IL7R, ILDR1, ILF2, ILF3, IMMT, IMPA1, IMPDH1, IMPDH2, ING4, INMT, INPP5D, INPP5J,
INPP5K, INTS10, IPO4, IPO5, IPO9, IRAG2, IRAK3, IRAK4, IRF2, IRF3, IRF4, IRF7, ISG20, ITCH, ITGA1, ITGA2B, ITGA6, ITGAD, ITGAE, ITGB1, ITGB2, ITGB3, ITGB3BP, ITGB4, ITGB5,
ITGB7, ITIH1, ITIH2, ITIH3, ITIH4, ITK, ITM2A, ITPR1, IWS1, JADE2, JAKMIP2, JAM2, JAML, JARID2, JCAD, JCHAIN, JPT1, JUN, JUND, KANK2, KAT5, KBTBD8, KCNA3, KCNAB1, KCNJ11,
KCNJ5, KCNK17, KCNMB3, KCNN4, KDM2A, KERA, KGD4, KHDRBS2, KHSRP, KIAA0586, KIF2C, KIF4A, KIR2DL1, KIR2DL2, KIR2DL3, KIR2DL4, KIR2DS4, KIR3DL1, KIR3DL2, KIR3DX1, KIT, KLF2, KLHL21, KLHL4, KLHL5,
KLHL6, KLKB1, KLRC2, KLRF1, KLRG1, KLRG2, KLRK1, KMT5A, KNDC1, KNG1, KPNB1, KRT19, KRT71, KTN1, L1CAM, L3MBTL2, LAG3, LAMA2, LAMB1, LAMC1, LAMC3, LAMP1, LAMP2, LAMTOR1, LAMTOR3,
LAPTM5, LARP4B, LARP7, LAS1L, LAT, LAT2, LCAT, LCK, LCN2, LCP1, LDHA, LDHB, LDLR, LEF1, LEFTY1, LEMD2, LEPR, LETM1, LGALS1, LGALS3BP, LGALS9, LIG1, LILRA4, LILRB1, LILRB2,
LILRB5, LIN9, LIPC, LIPG, LMF2, LMNB2, LOXL2, LPA, LPAR3, LPAR4, LPAR5, LPAR6, LPCAT1, LPXN, LRCH3, LRG1, LRPPRC, LRR1, LRRC25, LRRC41, LRRFIP2, LSM1, LSM14A, LSM3, LSM7,
LSP1, LTA4H, LTB, LTBP3, LTF, LUM, LUZP1, LY75, LY86, LY9, LYSMD4, LYVE1, MACROD1, MACROD2, MADCAM1, MAEA, MAGOH, MAL, MALT1, MAN2A1, MAN2B1, MAN2C1, MAP2K1, MAP2K6, MAP3K11,
MAP3K2, MAP3K8, MAP4K2, MAP4K5, MAPK14, MAPK7, MAPK8IP3, MAPRE1, MARCO, MARS1, MASP1, MAST4, MATR3, MAU2, MAX, MAZ, MBL2, MBTPS1, MCM10, MCM2, MDGA1, MDH1, MDK, ME2, MECP2,
MED15, MED18, MEGF6, MEGF8, MELK, MEMO1, MERTK, METRNL, METTL16, METTL21A, METTL5, MFAP4, MIA2, MIB2, MICAL1, MICALL2, MIEF2, MIGA2, MINPP1, MIR1244-1, MIR4315-1, MIR4315-2, MKKS, MKNK1, MLEC,
MLLT6, MMD, MMP19, MMP9, MMRN1, MMRN2, MOB3C, MOSPD3, MOV10, MPEG1, MPHOSPH6, MPHOSPH8, MPHOSPH9, MPIG6B, MPO, MPP1, MPZL2, MR1, MRAS, MREG, MRPL14, MRPL19, MRPS15, MRPS16, MRPS25,
MRPS6, MRTFB, MS4A1, MS4A4A, MS4A6A, MS4A7, MSANTD4, MSC, MSL2, MSLN, MST1, MSTO1, MSX1, MTCH2, MTCP1, MTERF2, MTFP1, MTIF3, MTO1, MTOR, MTREX, MTX2, MUC15, MVB12B, MX1,
MYBL2, MYBPC1, MYD88, MYH14, MYH9, MYL4, MYL6, MYLK4, MYNN, MYO1F, MYO1G, MYO7B, MYO9B, N4BP2, NAA16, NAA38, NADSYN1, NAIP, NAP1L1, NAP1L2, NBEAL2, NCAM1, NCF1, NCF1C, NCF2,
NCOA6, NCR1, NCR2, NCR3, NDFIP2, NDRG3, NDRG4, NDUFA2, NECAP2, NECTIN1, NEDD1, NEDD9, NEIL3, NEK2, NEK9, NELFE, NEMF, NEO1, NEURL3, NFAM1, NFATC1, NFATC3, NFATC4, NFIL3, NFKB2,
NFKBIA, NFKBID, NFKBIE, NGFR, NHEJ1, NHERF1, NIBAN1, NIN, NIPA1, NIPA2, NKAP, NKIRAS2, NKX2-3, NKX2-5, NLK, NLRC3, NLRC4, NLRC5, NLRP1, NLRP12, NLRP6, NOMO2, NOP10, NOS3, NOSIP,
NOTCH2, NOX5, NPHP3, NPIPB3, NPM1, NPM3, NPPB, NR0B2, NR1D2, NR2F2, NR5A1, NRBF2, NRCAM, NRL, NRP1, NRTN, NSFL1C, NSL1, NSMCE3, NSUN5P1, NSUN5P2, NTHL1, NTMT1, NTRK2, NUBP1,
NUCKS1, NUCLEOLIN, NUDCD1, NUDT2, NUDT9, NUMA1, NUP210, NXF1, NXT2, OAS1, OAZ1, ODF2L, OFD1, OGFR, OLFM1, OLFML3, OPRL1, OPTC, OR56B1, ORC3, ORM1, ORM2, OSBPL11, OSBPL5, OSM,
OSTC, OTUD7B, OXA1L, OXR1, P2RX5, P2RY13, PA2G4, PABPN1, PADI4, PAICS, PAK4, PAMR1, PAPLN, PAPOLA, PAPSS1, PARD6A, PARP15, PARP3, PARP4, PARP9, PARPBP, PARVG, PAX1, PAX5, PBK,
PCBP1, PCDH15, PCDH18, PCID2, PCNX2, PCSK5, PCSK7, PCTP, PCYOX1, PCYOX1L, PDCD11, PDCD4, PDCD7, PDCL3, PDE12, PDE7A, PDE9A, PDIA6, PDIK1L, PDLIM2, PDPK1, PDRG1, PDS5B, PEAK1, PEAR1,
PEF1, PELI1, PERP, PFDN1, PFDN5, PFKM, PGGHG, PGLYRP2, PGM2, PGRMC1, PHB1, PHB2, PHF11, PHF6, PHGDH, PHLDB2, PI4KAP2, PIAS1, PIAS2, PIAS4, PICK1, PIDD1, PIGA, PIGO, PIGR,
PIK3AP1, PIK3R5, PINX1, PIP4P1, PITRM1, PKM, PKN1, PKN2, PLA2G2A, PLA2G2D, PLA2G2F, PLA2G6, PLA2G7, PLAAT4, PLAC8, PLAGL2, PLCG1, PLCG2, PLCH2, PLD2, PLD4, PLEC, PLEK, PLEKHF2, PLEKHG2,
PLEKHG3, PLEKHG4, PLEKHG5, PLEKHO1, PLK4, PLP2, PLPP6, PLSCR3, PLSCR4, PLTP, PLVAP, PLXDC1, PLXDC2, PLXNB1, PLXND1, PM20D1, PMEL, PNN, PNPLA7, PNPO, POLE, POLK, POLL, POLQ, POLR1B,
POLR2H, PON1, PON3, POP5, POSTN, POU2AF1, POU2F1, POU2F2, PPARD, PPFIBP2, PPIG, PPIL2, PPM1J, PPM1K, PPM1M, PPP1R12A, PPP1R12C, PPP1R16A, PPP1R18, PPP1R3E, PPP1R8, PPP3CC, PPP3R1, PPY, PQBP1,
PRAF2, PRAG1, PRDM15, PRELID1, PRELID3A, PRELP, PREP, PRF1, PRG4, PRICKLE3, PRKAR1A, PRKCSH, PRMT2IP, PRMT7, PROC, PRORP, PROS1, PRPF40A, PRPS1, PRRC1, PRRC2A, PRSS16, PRXL2B, PSIP1, PSMA3,
PSMB10, PSMB7, PSMD11, PSMD5, PSME1, PSME2, PSME3, PSME3IP1, PTCRA, PTEN, PTGDS, PTGES3, PTK2, PTN, PTP4A2, PTPN11, PTPN2, PTPN7, PTPRA, PTPRC, PTPRCAP, PTPRF, PTPRG, PTPRJ, PTPRM,
PTPRS, PTPRZ1, PTTG1, PTTG1IP, PUM3, PVR, PXDC1, PZP, QSOX1, QTRT1, QTRT2, RAB11A, RAB11B, RAB11FIP1, RAB14, RAB1B, RAB21, RAB29, RAB30, RAB37, RAB3GAP2, RAB6A, RAB8B, RABGGTA, RABIF,
RAC1, RACK1, RAD17, RAD52, RAG2, RALB, RALGAPA1, RALGPS2, RALY, RAN, RAP2A, RAPGEF1, RAPH1, RASA2, RASAL3, RASGRP1, RASGRP2, RASSF4, RASSF5, RB1CC1, RBBP4, RBBP6, RBBP9, RBL2, RBM14,
RBM17, RBM25, RBM38, RBM4, RBP5, RC3H2, RCC2, RCSD1, RDH14, RELB, RELT, REM1, REV1, RFX5, RFXANK, RFXAP, RGS1, RHBDF2, RHOH, RHOT2, RIC1, RIN3, RINT1, RIPK3, RIPOR2,
RLIM, RMDN1, RNASE4, RNASEH2C, RNASET2, RND3, RNF111, RNF13, RNF19B, RNF207, RNF213, RNF31, RNF41, RNPEPL1, RNPS1, ROBO4, RORC, RPE, RPF1, RPIA, RPL10, RPL11, RPL24, RPL27, RPL28,
RPL32, RPL36, RPL37, RPL37A, RPL38, RPL4, RPL7, RPL7A, RPLP2, RPP14, RPP21, RPRD2, RPS11, RPS17, RPS20, RPS21, RPS24, RPS28, RPS3A, RPS5, RPS6KA3, RPS7, RPSA, RRN3, RRP36,
RSF1, RSL1D1, RSL24D1, RTN4IP1, RUBCN, RUFY4, RUNX1, RUNX1T1, RWDD3, RYR3, S100A4, S100A9, S1PR4, S1PR5, SAA4, SAE1, SAFB2, SAMD9L, SAMHD1, SAMSN1, SAP25, SARNP, SASH3, SASS6, SBF1,
SBNO2, SC5D, SCAF1, SCAF11, SCAI, SCIMP, SCML4, SCP2, SCYL3, SDCBP, SDCCAG8, SDHAF3, SDK1, SEBOX, SEC22C, SEC23A, SEC23B, SEC24A, SEC24B, SEC24C, SEC31A, SEC61A1, SELENOH, SELL, SEMA3G,
SEMA4B, SEMA4D, SEPSECS, SEPTIN1, SEPTIN10, SERBP1, SERPINA1, SERPINA10, SERPINA3, SERPINA4, SERPINA5, SERPINA6, SERPINA7, SERPINA9, SERPINC1, SERPIND1, SERPINF1, SERPINF2, SERPING1, SERPINI2, SF1, SF3A1, SF3A3, SF3B2, SFI1,
SFXN1, SGCA, SH2D1B, SH2D2A, SH3BP1, SH3BP2, SH3KBP1, SH3RF3, SHANK3, SHBG, SHH, SHROOM3, SIGLEC1, SIGLEC10, SIGLEC15, SIGLEC7, SIGLEC8, SIGMAR1, SIK1, SIMC1, SIPA1, SIRPA, SIRPB1, SIRPG, SIRT6,
SIRT7, SIT1, SIVA1, SKA1, SKAP2, SLA, SLA2, SLAMF1, SLAMF6, SLAMF7, SLAMF8, SLBP, SLC11A1, SLC12A7, SLC16A10, SLC17A8, SLC17A9, SLC19A1, SLC1A5, SLC25A11, SLC25A37, SLC25A4, SLC25A5, SLC25A6, SLC27A3,
SLC2A6, SLC35A2, SLC35F2, SLC35H1, SLC37A2, SLC38A10, SLC38A11, SLC38A12, SLC3A2, SLC43A2, SLC46A1, SLC46A2, SLC49A3, SLC7A1, SLC7A5, SLC7A7, SLC9A9, SLF2, SLFN11, SLIRP, SLMAP, SLX1A, SMAD2, SMAD6, SMAP2,
SMARCC2, SMC2, SMC3, SMIM29, SMIM8, SMOC2, SMPD4, SNAP23, SNAPC5, SNED1, SNORD118, SNRNP200, SNRNP27, SNRPA, SNTB1, SNX20, SNX29, SOCS1, SOCS2, SOCS3, SOD3, SORL1, SORT1, SOX6, SP100,
SP110, SP2, SP3, SPARCL1, SPATA13, SPC24, SPIB, SPIDR, SPINK1, SPINK8, SPN, SPOCD1, SQSTM1, SREBF1, SRP68, SRPRA, SRRM1, SRSF2, SRSF5, SRSF8, SRSF9, SSNA1, SSPN, SSR1, SSR4,
SSRP1, ST6GAL1, ST6GALNAC4, STAB2, STAG1, STAG2, STAM, STAMBP, STAMBPL1, STAP1, STARD3, STARD9, STAT1, STIM1, STIP1, STK10, STK16, STK17B, STK40, STOML2, STON2, STRADA, STRIP1, STX5, SUDS3,
SULT1A3, SULT1A4, SULT1C2, SULT1E1, SUN2, SUSD2, SUV39H1, SWSAP1, SYCE2, SYDE2, SYK, SYNE1, SYNE2, SYNE3, SYNE4, SYNGR2, SYNGR3, SYTL1, SYTL2, SZT2, TADA2A, TAF1C, TAGAP, TANK, TAOK3,
TAP2, TAPBP, TAS2R14, TASOR, TBC1D23, TBK1, TBX10, TBX5, TBX6, TCAF2, TCEA1, TCEA3, TCF3, TCF4, TCF7, TCFL5, TCL1A, TCN1, TCOF1, TESPA1, TF, TFAM, TFDP2, TFEB, TFPI,
TFRC, TGFB1, TGOLN2, THAP6, THBS1, THEMIS, THEMIS2, THNSL2, THOC1, THRAP3, THUMPD1, THUMPD2, TIGAR, TIGIT, TIMM50, TIMMDC1, TIMP1, TIPE2, TIRAP, TLE5, TLR10, TLR3, TLR4, TLX1, TM2D3,
TM9SF1, TMC6, TMC8, TMCO6, TMED9, TMEM126B, TMEM138, TMEM150C, TMEM184B, TMEM254, TMEM259, TMEM40, TMEM60, TMEM63B, TMEM91, TMLHE, TMPO, TMSB10, TMUB1, TNC, TNFAIP6, TNFRSF10B, TNFRSF10C, TNFRSF10D, TNFRSF11A,
TNFRSF13B, TNFRSF13C, TNFRSF14, TNFRSF17, TNFRSF18, TNFRSF19, TNFRSF25, TNFRSF8, TNFSF11, TNFSF12, TNFSF13, TNFSF13B, TNFSF14, TNN, TNPO1, TNS3, TNXB, TOMM22, TOMM40, TOP2B, TOR2A, TOR3A, TP53INP1, TP53RK, TP73,
TPD52, TPD52L2, TPGS1, TPI1, TPM3, TPP2, TPRG1L, TRA, TRA2B, TRAF1, TRMO, VPS26C, VSIR, WASHC2A, WHR1, ZFTRAF1

Gene set: lymphoid tissue
Tissue that is particularly rich in lymphocytes (and accessory cells such as macrophages and reticular cells), particularly the lymph nodes, spleen, thymus, Peyer's patches, pharyngeal tonsils, adenoids, and (in birds) the Bursa of Fabricius. (BRENDA Tissue and Enzyme Source Ontology, BTO_0000753)
